# Systolic heart murmur

Organism: Homo sapiens
Source: Human Phenotype Ontology gene annotations

A heart murmur limited to systole, i.e., between the first and second heart sounds S1 and S2.

Genes with this phenotype in their diseases (16):
- ACTC1 (actin alpha cardiac muscle 1): Atrial septal defect, ostium secundum type (ORPHA:99103, frequent)
- ADAMTS19 (ADAM metallopeptidase with thrombospondin type 1 motif 19): cardiac valvular dysplasia 2 (OMIM:620067, 1/4)
- CITED2 (Cbp/p300 interacting transactivator with ED-rich tail 2): Atrial septal defect, ostium secundum type (ORPHA:99103, frequent); Atrial septal defect, sinus venosus type (ORPHA:99105, frequent)
- DHRS3 (dehydrogenase/reductase 3): craniosynostosis-scoliosis syndrome (OMIM:621499, 1/1)
- ELN (elastin): Supravalvular aortic stenosis (ORPHA:3193, frequent)
- FOCAD (focadhesin): liver disease, severe congenital (OMIM:619991, 3/14)
- GATA4 (GATA binding protein 4): Atrial septal defect, ostium secundum type (ORPHA:99103, frequent)
- GATA6 (GATA binding protein 6): Atrial septal defect, ostium secundum type (ORPHA:99103, frequent)
- MYH6 (myosin heavy chain 6): Atrial septal defect, ostium secundum type (ORPHA:99103, frequent)
- NKX2-5 (NK2 homeobox 5): Atrial septal defect, ostium secundum type (ORPHA:99103, frequent)
- NRAP (nebulin related anchoring protein): dilated cardiomopathy 2N (OMIM:621595, 1/1)
- NSD1 (nuclear receptor binding SET domain protein 1): Sotos syndrome (OMIM:117550, 1/1)
- TBX20 (T-box transcription factor 20): Atrial septal defect, ostium secundum type (ORPHA:99103, frequent)
- TLL1 (tolloid like 1): Atrial septal defect, ostium secundum type (ORPHA:99103, frequent); Atrial septal defect, ostium primum type (ORPHA:99106, frequent)
- TMEM260 (transmembrane protein 260): structural heart defects and renal anomalies syndrome (OMIM:617478, 4/4)
- TWIST1 (twist family bHLH transcription factor 1): TWIST1-related craniosynostosis (OMIM:123100, 1/2)

Further genes annotated to more specific terms (1):
- MYH7 (myosin heavy chain 7)

Identifier: HP:0031664
Parent terms: is a Heart murmur
Child terms with annotated genes: Holosystolic murmur (1)
